Organism: Homo sapiens
Source: Harmonizome dataset ClinVar Gene-Phenotype Associations 2025
Set type: phenotype
Association: gene-phenotype associations by crowd-sourced curation
Measurement: genetic association by literature curation

Genes (10):
- BMP2 (bone morphogenetic protein 2)
- BMPR1B (bone morphogenetic protein receptor type 1B)
- GDF5 (growth differentiation factor 5)
- HOXD13 (homeobox D13)
- IHH (Indian hedgehog signaling molecule)
- NOG (noggin)
- PTHLH (parathyroid hormone like hormone)
- RORA (RAR related orphan receptor A)
- TRPS1 (transcriptional repressor GATA binding 1)
- TULP1 (TUB like protein 1)

Gene list: Brachydactyly
A bone development disease characterized by short fingers and toes. (Human Disease Ontology, DOID_0050581)
Link: https://www.ncbi.nlm.nih.gov/medgen/67454
